Relations of Homo sapiens CMTR1 in curated interaction databases, through Pathway Commons

CMTR1 interacts with ABCF1 (BioGRID) [PMID 30320910]; ALYREF (BioGRID) [PMID 30320910]; APEX1 (BioGRID) [PMID 34079125]; ASF1A (BioGRID) [PMID 34079125]; ATF1 (BioGRID) [PMID 30320910]; BCLAF1 (BioGRID) [PMID 30320910]; BRDT (BioGRID) [PMID 30554943]; C1orf35 (BioGRID) [PMID 33961781]; CCAR2 (BioGRID) [PMID 30320910]; CCDC71 (BioGRID) [PMID 33961781]; CCNF (BioGRID) [PMID 36114006]; CDC5L (BioGRID) [PMID 30320910]; CIRBP (BioGRID) [PMID 30320910]; CKAP4 (BioGRID) [PMID 30320910]; CPSF6 (BioGRID) [PMID 30320910]; CREB3L3 (BioGRID) [PMID 33961781]; CUL3 (IntAct/BioGRID) [PMID 21145461]; DDX17 (BioGRID) [PMID 30320910]; DDX23 (BioGRID) [PMID 34079125]; DDX3X (BioGRID) [PMID 30320910]; DDX5 (BioGRID) [PMID 30320910]; DHX15 (IntAct/BioGRID) [PMID 24304693, 29021621, 30320910]; DHX30 (BioGRID) [PMID 30320910]; DHX36 (BioGRID) [PMID 30320910]; DHX9 (BioGRID) [PMID 30320910].
CMTR1 interacts with EEF1G (BioGRID) [PMID 30320910]; EIF2S1 (BioGRID) [PMID 30320910]; EIF2S2 (BioGRID) [PMID 30320910]; EIF3A (BioGRID) [PMID 30320910]; EIF3B (BioGRID) [PMID 30320910]; EIF3E (BioGRID) [PMID 30320910]; EIF3G (BioGRID) [PMID 30320910]; EIF3L (BioGRID) [PMID 30320910]; EIF3M (BioGRID) [PMID 30320910]; EIF4A3 (BioGRID) [PMID 30320910]; EIF4B (BioGRID) [PMID 35831314]; EIF4G1 (BioGRID) [PMID 30320910]; EIF5B (BioGRID) [PMID 30320910]; ELAVL1 (BioGRID) [PMID 30320910]; EP300 (BioGRID) [PMID 33742100]; EPB41L5 (BioGRID) [PMID 33961781]; EXOC6B (BioGRID) [PMID 35831314]; FAM120A (BioGRID) [PMID 30320910]; FAM133A (BioGRID) [PMID 33961781]; FUS (BioGRID) [PMID 30320910]; FXR1 (BioGRID) [PMID 30320910]; FXR2 (BioGRID) [PMID 30320910]; G3BP1 (BioGRID) [PMID 30320910]; G3BP2 (BioGRID) [PMID 30320910]; GLMN (BioGRID) [PMID 35831314].
CMTR1 interacts with GTF2E2 (IntAct/BioGRID) [PMID 28514442]; GTSE1 (BioGRID) [PMID 33961781]; H1-2 (BioGRID) [PMID 30320910]; H1-5 (BioGRID) [PMID 30320910]; H2BC10 (IntAct/BioGRID) [PMID 25281560, 34079125]; H2BC15 (BioGRID) [PMID 30320910]; H2BC4 (IntAct/BioGRID) [PMID 25281560, 34079125]; H2BC6 (IntAct/BioGRID) [PMID 25281560, 34079125]; H2BC7 (IntAct/BioGRID) [PMID 25281560, 34079125]; H2BC8 (IntAct/BioGRID) [PMID 25281560, 34079125]; H4C1 (BioGRID) [PMID 30320910]; H4C11 (BioGRID) [PMID 30320910]; H4C12 (BioGRID) [PMID 30320910]; H4C13 (BioGRID) [PMID 30320910]; H4C14 (BioGRID) [PMID 30320910]; H4C15 (BioGRID) [PMID 30320910]; H4C16 (BioGRID) [PMID 30320910]; H4C2 (BioGRID) [PMID 30320910]; H4C3 (BioGRID) [PMID 30320910]; H4C4 (BioGRID) [PMID 30320910]; H4C5 (BioGRID) [PMID 30320910]; H4C6 (BioGRID) [PMID 30320910]; H4C8 (BioGRID) [PMID 30320910]; H4C9 (BioGRID) [PMID 30320910]; HMGA1 (BioGRID) [PMID 30320910].
CMTR1 interacts with HNRNPA1 (BioGRID) [PMID 30320910]; HNRNPA2B1 (BioGRID) [PMID 30320910]; HNRNPAB (BioGRID) [PMID 30320910]; HNRNPC (BioGRID) [PMID 30320910]; HNRNPCL2 (BioGRID) [PMID 33961781]; HNRNPH1 (BioGRID) [PMID 30320910]; HNRNPK (BioGRID) [PMID 30320910]; HNRNPL (BioGRID) [PMID 30320910]; HNRNPM (BioGRID) [PMID 30320910]; HNRNPR (BioGRID) [PMID 30320910]; HNRNPU (BioGRID) [PMID 30320910]; IARS1 (BioGRID) [PMID 26344197]; IFNA1 (BioGRID) [PMID 33961781]; IFNA13 (BioGRID) [PMID 33961781]; IFNA8 (BioGRID) [PMID 33961781]; IGF2BP2 (BioGRID) [PMID 30320910]; IGF2BP3 (BioGRID) [PMID 30320910]; ILF2 (BioGRID) [PMID 30320910]; ILF3 (BioGRID) [PMID 30320910]; KIF16B (BioGRID) [PMID 33961781]; KPNA2 (BioGRID) [PMID 30320910]; LARP1 (BioGRID) [PMID 30320910]; LDLRAD4 (BioGRID) [PMID 26186194]; LIG3 (BioGRID) [PMID 33961781]; LMNA (IntAct/BioGRID) [PMID 29568061, 34079125].
CMTR1 interacts with LMNB1 (BioGRID) [PMID 34079125]; LRRK2 (IntAct) [PMID 31046837]; MAP1B (BioGRID) [PMID 30320910]; MATR3 (BioGRID) [PMID 30320910]; MEAK7 (BioGRID) [PMID 35831314]; MED17 (BioGRID) [PMID 33961781]; MEIS2 (BioGRID) [PMID 33961781]; MICU2 (BioGRID) [PMID 33961781]; MOV10 (BioGRID) [PMID 30320910]; MVP (BioGRID) [PMID 30320910]; NCAN (BioGRID) [PMID 35831314]; NCL (BioGRID) [PMID 30320910]; NPM1 (BioGRID) [PMID 30320910]; NT5C2 (BioGRID) [PMID 30320910]; NT5DC2 (BioGRID) [PMID 35831314]; NTRK1 (BioGRID) [PMID 25921289]; PA2G4 (BioGRID) [PMID 30320910]; PABPC1 (BioGRID) [PMID 30320910]; PARP1 (BioGRID) [PMID 30320910, 34079125]; PHF6 (BioGRID) [PMID 30320910]; PLAGL2 (BioGRID) [PMID 33961781]; PML (BioGRID) [PMID 34795231]; POLR1G (BioGRID) [PMID 34079125]; PPM1B (BioGRID) [PMID 30320910]; PRDX1 (BioGRID) [PMID 30320910].
CMTR1 interacts with PRKAR1A (IntAct) [PMID 20195357]; PRMT5 (BioGRID) [PMID 30320910]; PRPF19 (BioGRID) [PMID 30320910]; PRPF8 (BioGRID) [PMID 30320910]; PTBP1 (BioGRID) [PMID 30320910]; PTBP3 (BioGRID) [PMID 30320910]; PTGES3 (BioGRID) [PMID 33961781]; RARA (BioGRID) [PMID 30320910]; RBM39 (BioGRID) [PMID 30320910]; RBMX (BioGRID) [PMID 30320910]; RIOK1 (BioGRID) [PMID 21081503]; RNF20 (BioGRID) [PMID 26344197]; RNF25 (BioGRID) [PMID 33961781]; RNF40 (BioGRID) [PMID 26344197]; RNGTT (BioGRID) [PMID 29395067]; RPA1 (BioGRID) [PMID 35831314]; RPA2 (BioGRID) [PMID 35831314]; RPL10 (BioGRID) [PMID 30320910]; RPL10A (BioGRID) [PMID 30320910]; RPL11 (BioGRID) [PMID 30320910]; RPL12 (BioGRID) [PMID 30320910]; RPL13 (BioGRID) [PMID 30320910]; RPL13A (BioGRID) [PMID 30320910]; RPL15 (BioGRID) [PMID 30320910]; RPL18A (BioGRID) [PMID 30320910].
CMTR1 interacts with RPL19 (BioGRID) [PMID 30320910]; RPL21 (BioGRID) [PMID 30320910]; RPL23 (BioGRID) [PMID 30320910]; RPL23A (BioGRID) [PMID 30320910]; RPL26 (BioGRID) [PMID 30320910]; RPL27 (BioGRID) [PMID 30320910]; RPL28 (BioGRID) [PMID 30320910]; RPL3 (BioGRID) [PMID 30320910]; RPL30 (BioGRID) [PMID 30320910]; RPL32 (BioGRID) [PMID 30320910]; RPL35 (BioGRID) [PMID 30320910]; RPL35A (BioGRID) [PMID 30320910]; RPL36 (BioGRID) [PMID 30320910]; RPL5 (BioGRID) [PMID 30320910]; RPL7A (BioGRID) [PMID 30320910]; RPL9 (BioGRID) [PMID 30320910]; RPL9P7 (BioGRID) [PMID 30320910]; RPL9P8 (BioGRID) [PMID 30320910]; RPLP2 (BioGRID) [PMID 30320910]; RPS10 (BioGRID) [PMID 30320910]; RPS11 (BioGRID) [PMID 30320910]; RPS13 (BioGRID) [PMID 30320910]; RPS16 (BioGRID) [PMID 30320910]; RPS17 (BioGRID) [PMID 30320910]; RPS19 (BioGRID) [PMID 30320910].
CMTR1 interacts with RPS2 (BioGRID) [PMID 30320910]; RPS24 (BioGRID) [PMID 30320910]; RPS26 (BioGRID) [PMID 30320910]; RPS4X (BioGRID) [PMID 30320910]; RPS7 (BioGRID) [PMID 30320910]; RPS8 (BioGRID) [PMID 30320910]; RPS9 (BioGRID) [PMID 30320910]; RTRAF (BioGRID) [PMID 30320910]; SAMHD1 (BioGRID) [PMID 30320910]; SERBP1 (BioGRID) [PMID 28695742]; SETD3 (BioGRID) [PMID 26344197]; SF3B1 (BioGRID) [PMID 30320910]; SF3B3 (BioGRID) [PMID 30320910]; SMCHD1 (BioGRID) [PMID 30320910]; SNRNP200 (BioGRID) [PMID 30320910]; SP100 (IntAct/BioGRID) [PMID 24981860]; SPATA1 (IntAct/BioGRID) [PMID 28514442]; SPTBN1 (BioGRID) [PMID 30320910]; SRRM1 (BioGRID) [PMID 30320910]; SRRM2 (BioGRID) [PMID 30320910]; SRSF1 (BioGRID) [PMID 30320910]; SRSF4 (BioGRID) [PMID 30320910]; SRSF5 (BioGRID) [PMID 30320910]; SRSF6 (BioGRID) [PMID 30320910]; STAU1 (BioGRID) [PMID 30320910, 36232890].
CMTR1 interacts with SUPT5H (BioGRID) [PMID 29395067]; SYNCRIP (BioGRID) [PMID 30320910]; TCF4 (IntAct/BioGRID) [PMID 25609649]; TERF2IP (BioGRID) [PMID 34079125]; THOC1 (BioGRID) [PMID 29395067]; TIPARP (BioGRID) [PMID 35439318]; TMCC2 (IntAct/BioGRID) [PMID 28514442, 33961781]; TMEM69 (BioGRID) [PMID 33961781]; TOP1 (BioGRID) [PMID 30320910]; TP53 (BioGRID) [PMID 32807901]; TRIM25 (BioGRID) [PMID 30320910]; TRIM67 (BioGRID) [PMID 36215168]; TSC22D3 (BioGRID) [PMID 33961781]; U2AF2 (BioGRID) [PMID 30320910]; UPF1 (BioGRID) [PMID 30320910]; USP39 (BioGRID) [PMID 30320910]; VAPA (IntAct/BioGRID) [PMID 26496610]; WASF3 (IntAct/BioGRID) [PMID 28514442, 33961781]; XRCC5 (BioGRID) [PMID 30320910]; XRCC6 (BioGRID) [PMID 30320910]; YBX1 (BioGRID) [PMID 30320910]; YBX3 (BioGRID) [PMID 30320910]; ZDHHC6 (BioGRID) [PMID 33961781]; ZRANB1 (BioGRID) [PMID 35944360].